preopercle
Danio rerio, Alliance of Genome Resources curated wild-type expression

Dermal bone that is part of the opercular flap and bears the preopercular sensory canal. The preopercle is a paired bone and typically L-shaped, with the horizontal limb overlying the interopercle and the vertical limb overlying the opercle.

Identifier: ZFA:0000264
Synonyms: preopercles
Parent terms: is a dermal bone; part of opercular flap; part of dermatocranium; part of dorsal hyoid arch
Aspect: zebrafish anatomy

Genes expressed here (3):
- mgp (matrix Gla protein): (Juvenile:Days 30-44, RNA in situ) PMID:16458082
- alpl (alkaline phosphatase, biomineralization associated): (Larval:Days 14-20, expression assay) PMID:16458082
- bglap (bone gamma-carboxyglutamate protein): (Larval:Days 21-29, RNA in situ) PMID:16458082; (Larval:Days 7-13, RNA in situ) PMID:16458082
